Organism: Arabidopsis thaliana
Source: Gene Ontology annotations
Aspect: cellular component
Evidence codes: IBA biological aspect of ancestor; IDA direct assay; IEA electronic annotation

Genes annotated directly (7):
- ABO1 (IKI3 family protein): part of, IDA PMID:20080602; IEA; IBA
- AT2G18410: part of, IDA PMID:20080602; IEA; IBA
- DRL1: part of, IDA PMID:25518926; IEA
- ELO1 (Paxneb protein-like protein): part of, IDA PMID:20080602; IEA; IBA
- ELO3 (radical SAM domain-containing protein / GCN5-related N-acetyltransferase (GNAT) family protein): part of, IDA PMID:20080602; IBA
- ELP2: part of, IDA PMID:20080602; IEA
- ELP6: part of, IDA PMID:20080602; IEA; IBA

GO term: elongator holoenzyme complex
A heterohexameric protein complex composed two discrete heterotrimeric subcomplexes that is involved in modification of wobble nucleosides in tRNA.
Identifier: GO:0033588
Parent terms: is a intracellular protein-containing complex; is a catalytic complex
